Organism: Mus musculus
Source: miEAA, GO Annotations indirect mature

microRNAs (8):
- mmu-miR-181a-5p
- mmu-miR-1897-3p
- mmu-miR-194-5p
- mmu-miR-205-5p
- mmu-miR-3108-5p
- mmu-miR-455-3p
- mmu-miR-5128
- mmu-miR-712-5p

microRNA set: response to vitamin E (GO:0033197)
